# glomerular visceral epithelial cell development (GO:0072015)

Organism: Danio rerio
Source: FishEnrichr library GO Biological Process GeneRIF Predicted zscore
Set type: genes predicted for the term from their co-expression with genes already linked to it

Genes (95):
lnx2b, exoc5, sall4, znf574, slc25a25a, anln, hcfc1a, epcam, tjp3, pip5k1aa, vangl2, micall2b, gspt1l, llgl1, ctnna1, tnpo2a, prpf8, pak4, cad, ncapd2, sox19b, pou5f3, aspm, rab8a, esco2,
med14, cdc25b, ccnb2, prkci, kif7, hspa5, caprin2, urb2, chd7, lmo7b, kif11, uhrf1, cnp, ca15b, cdh1, galnt3, slc16a3b, mylipa, asz1, jmjd6, cxadr, olfm1a, slc7a3a, aurka, axin1,
pard6gb, bmb, hmgcs1, rbpja, cul4b, lpar2b, plxnb2a.1, nanog, c1qtnf4, ccne1, racgap1, sass6, ctsba, grhl1, ahctf1, irag2, micall2a, nsmaf, itpr3, plk1, ror2, mid1ip1l, ccnb1, ippk, ctcf,
tmprss4a, buc, ano1a, ninl, cdt1, upk3b, gdf3, cyp11a1.1, aqp3a, myh9a, dtl, tfap2c, top2a, chd8, cfl1l, dnmt1, ubr3, hmmr, fgfr1a, ncaph
